Phenotype: Elevated circulating N-carbamoyl-beta-alanine concentration
Species: Homo sapiens
Database: Human Phenotype Ontology gene annotations
Description: An increased concentrationof N-carbamoyl-beta-alanine in the blood circulation.
Identifier: HP:0034595
Synonyms: N-carbamoyl-beta-alanine acid high in blood
Parent terms: is a Abnormal circulating non-proteinogenic amino acid concentration

Genes with this phenotype in their diseases (1):
- UPB1 (beta-ureidopropionase 1): beta-ureidopropionase deficiency (OMIM:613161)
